# resistance to chemicals: increased (1,4-dithiothreitol | tacrolimus)

Organism: Saccharomyces cerevisiae S288C
Source: Saccharomyces Genome Database phenotype annotations

Genes whose perturbation gives this phenotype (96):
- SER2 (phosphoserine phosphatase): null, systematic mutation set PMID:22511765
- PKR1 (Pkr1p): null, systematic mutation set PMID:22511765
- AVT5 (amino acid transporter): null, systematic mutation set PMID:22511765
- SNF5 (Snf5p): null, systematic mutation set PMID:22511765
- EOS1 (Eos1p): null, systematic mutation set PMID:22511765
- MUB1 (MYND-type zinc finger protein MUB1): null, systematic mutation set PMID:22511765
- PHA2 (prephenate dehydratase PHA2): null, systematic mutation set PMID:22511765
- SNF6 (Snf6p): null, systematic mutation set PMID:22511765
- LDB19 (Ldb19p): null, systematic mutation set PMID:22511765
- FPK1 (serine/threonine protein kinase FPK1): null, systematic mutation set PMID:22511765
- YOR200W: null, systematic mutation set PMID:22511765
- SER1 (O-phospho-L-serine:2-oxoglutarate transaminase): null, systematic mutation set PMID:22511765
- ECM30 (Ecm30p): null, systematic mutation set PMID:22511765
- VMA1 (H(+)-transporting V1 sector ATPase subunit A): null, systematic mutation set PMID:22511765
- VHS3 (phosphopantothenoylcysteine decarboxylase complex subunit VHS3): null, systematic mutation set PMID:22511765
- HSV2 (phosphatidylinositol-3,5-bisphosphate binding protein HSV2): null, systematic mutation set PMID:22511765
- ATG14 (Atg14p): null, systematic mutation set PMID:22511765
- ADA2 (chromatin-binding transcription regulator ADA2): null, systematic mutation set PMID:22511765
- CGI121 (Cgi121p): null, systematic mutation set PMID:22511765
- VPS41 (Vps41p): null, systematic mutation set PMID:22511765
- HOS4 (Hos4p): null, systematic mutation set PMID:22511765
- VPS72 (Vps72p): null, systematic mutation set PMID:22511765
- YMR031W-A: null, systematic mutation set PMID:22511765
- VMA21 (Vma21p): null, systematic mutation set PMID:22511765
- FCY2 (purine-cytosine permease): null, systematic mutation set PMID:22511765
- THR4 (threonine synthase THR4): null, systematic mutation set PMID:22511765
- VPS71 (Vps71p): null, systematic mutation set PMID:22511765
- GTR1 (Rag GTPase GTR1): null, systematic mutation set PMID:22511765
- CYS3 (cystathionine gamma-lyase CYS3): null, systematic mutation set PMID:22511765
- TEF4 (translation elongation factor EF1B gamma): null, systematic mutation set PMID:22511765
- BER1 (Ber1p): null, systematic mutation set PMID:22511765
- SIF2 (Sif2p): null, systematic mutation set PMID:22511765
- VMA2 (H(+)-transporting V1 sector ATPase subunit B): null, systematic mutation set PMID:22511765
- YPT7 (Rab family GTPase YPT7): null, systematic mutation set PMID:22511765
- UBP15 (ubiquitin-specific protease UBP15): null, systematic mutation set PMID:22511765
- RPB4 (DNA-directed RNA polymerase II subunit RPB4): null, systematic mutation set PMID:22511765
- PIB2 (Pib2p): null, systematic mutation set PMID:22511765
- CDC73 (Cdc73p): null, systematic mutation set PMID:22511765
- APM3 (Apm3p): null, systematic mutation set PMID:22511765
- YJL175W: null, systematic mutation set PMID:22511765
- UME6 (DNA-binding transcriptional regulator UME6): null, systematic mutation set PMID:22511765
- YOR331C: null, systematic mutation set PMID:22511765
- HIS7 (imidazoleglycerol-phosphate synthase): null, systematic mutation set PMID:22511765
- PFK1 (6-phosphofructokinase subunit alpha): null, systematic mutation set PMID:22511765
- PSP1 (Psp1p): null, systematic mutation set PMID:22511765
- YAF9 (YEATS domain-containing protein YAF9): null, systematic mutation set PMID:22511765
- YML094C-A: null, systematic mutation set PMID:22511765
- CCZ1 (Ccz1p): null, systematic mutation set PMID:22511765
- YDR290W: null, systematic mutation set PMID:22511765
- SWC3 (Swc3p): null, systematic mutation set PMID:22511765
- GDS1 (Gds1p): null, systematic mutation set PMID:22511765
- BRP1 (Brp1p): null, systematic mutation set PMID:22511765
- LST4 (Lst4p): null, systematic mutation set PMID:22511765
- BFR1 (Bfr1p): null, systematic mutation set PMID:22511765
- SNF4 (AMP-activated serine/threonine-protein kinase regulatory subunit SNF4): null, systematic mutation set PMID:22511765
- ZRT3 (Zn(2+) transporter ZRT3): null, systematic mutation set PMID:22511765
- SIR3 (chromatin-silencing protein SIR3): null, systematic mutation set PMID:22511765
- MRS1 (Mrs1p): null, systematic mutation set PMID:22511765
- TCO89 (Tco89p): null, systematic mutation set PMID:22511765
- YML012C-A: null, systematic mutation set PMID:22511765
- MET18 (Met18p): null, systematic mutation set PMID:22511765
- KAP122 (Kap122p): null, systematic mutation set PMID:22511765
- HOM3 (aspartate kinase): null, systematic mutation set PMID:22511765
- YDL057W (uncharacterized protein): null, systematic mutation set PMID:22511765
- HOM2 (aspartate-semialdehyde dehydrogenase): null, systematic mutation set PMID:22511765
- RTT103 (Rtt103p): null, systematic mutation set PMID:22511765
- MDS3 (Mds3p): null, systematic mutation set PMID:22511765
- CKB2 (casein kinase 2 regulatory subunit CKB2): null, systematic mutation set PMID:22511765
- ILV1 (threonine ammonia-lyase ILV1): null, systematic mutation set PMID:22511765
- CRT10 (Crt10p): null, systematic mutation set PMID:22511765
- HAP2 (transcription activator HAP2): null, systematic mutation set PMID:22511765
- ELF1 (Elf1p): null, systematic mutation set PMID:22511765
- DAL81 (Dal81p): null, systematic mutation set PMID:22511765
- MON1 (guanine nucleotide exchange factor MON1): null, systematic mutation set PMID:22511765
- UFD2 (ubiquitin-ubiquitin ligase UFD2): null, systematic mutation set PMID:22511765
- MSH1 (mismatch repair ATPase MSH1): null, systematic mutation set PMID:22511765
- DEF1 (DNA damage-responsive RNA polymerase-degradation factor DEF1): null, systematic mutation set PMID:22511765
- LEO1 (Paf1-complex subunit LEO1): null, systematic mutation set PMID:22511765
- MRPL36 (mitochondrial 54S ribosomal protein bL31m MRPL36): null, systematic mutation set PMID:22511765
- URE2 (glutathione peroxidase): null, systematic mutation set PMID:22511765
- ATG8 (ubiquitin-like protein ATG8): null, systematic mutation set PMID:22511765
- SWC5 (Swc5p): null, systematic mutation set PMID:22511765
- PKH1 (serine/threonine protein kinase PKH1): null, systematic mutation set PMID:22511765
- ATP11 (Atp11p): null, systematic mutation set PMID:22511765
- OPI1 (transcriptional regulator OPI1): null, systematic mutation set PMID:22511765
- MRPL6 (mitochondrial 54S ribosomal protein uL6m MRPL6): null, systematic mutation set PMID:22511765
- ARC1 (Arc1p): null, systematic mutation set PMID:22511765
- DBR1 (RNA lariat debranching enzyme): null, systematic mutation set PMID:22511765
- YKL118W: null, systematic mutation set PMID:22511765
- YKE2 (tubulin-binding prefolding complex subunit YKE2): null, systematic mutation set PMID:22511765
- GPD1 (glycerol-3-phosphate dehydrogenase (NAD(+)) GPD1): null, systematic mutation set PMID:22511765
- UBR2 (putative ubiquitin-protein ligase UBR2): null, systematic mutation set PMID:22511765
- PAR32 (Par32p): null, systematic mutation set PMID:22511765
- YPR050C: null, systematic mutation set PMID:22511765
- YDL172C: null, systematic mutation set PMID:22511765
- RPL19B (60S ribosomal protein eL19 RPL19B): null, systematic mutation set PMID:22511765

Parent terms: is a resistance to chemicals: increased
